cellular response to mercaptoethanol
Rattus norvegicus, Gene Ontology annotations

Any process that results in a change in state or activity of a cell (in terms of movement, secretion, enzyme production, gene expression, etc.) as a result of a mercaptoethanol stimulus.

Identifier: GO:0072705
Synonyms: cellular response to 2-sulfanylethanol
Parent terms: is a response to mercaptoethanol; is a cellular response to alcohol
Aspect: biological process
Evidence codes: IDA direct assay; IEP expression pattern

Genes annotated directly (2):
- Ireb2 (iron responsive element binding protein 2): involved in, IDA PMID:16135072
- Mfn2 (mitofusin 2): involved in, IEP PMID:26903301
